Organism: Homo sapiens
Source: Rat Genome Database disease ontology annotations
Evidence codes: IAGP association of genotype and phenotype

Genes annotated directly (1):
- ERI1 (exoribonuclease 1): IAGP from ClinVar; IAGP from OMIM; IAGP from ClinVar PMID:25741868

Disease: Hoxha-Aliu syndrome
This disease is characterized by mildly impaired intellectual development and digital anomalies of the hands and feet.
Identifier: DOID:9002288
Synonyms: HXAL
Parent terms: is a intellectual disability; is a Multiple Abnormalities
